GO term: CXCR chemokine receptor binding
Species: Danio rerio
Database: Gene Ontology annotations
Description: Binding to a chemokine receptor in the CXCR family.
Identifier: GO:0045236
Synonyms: alpha chemokine receptor binding
Parent terms: is a chemokine receptor binding
Aspect: molecular function
Evidence codes: IBA biological aspect of ancestor

Genes annotated directly (2):
- cxcl8a (C-X-C motif chemokine ligand 8a): enables, IBA
- cxcl8b.1 (C-X-C motif chemokine ligand 8b, tandem duplicate 1): enables, IBA
